Organism: Homo sapiens
Source: miEAA, NPInter mature

microRNAs (2):
hsa-miR-149-3p, hsa-miR-328-3p

microRNA set: NONHSAG049243
